# dol-P-Man:Man(7)GlcNAc(2)-PP-Dol alpha-1,6-mannosyltransferase activity

Organism: Canis lupus familiaris
Source: Gene Ontology annotations
Aspect: molecular function
Evidence codes: IEA electronic annotation

Catalysis of the reaction: an alpha-D-Man-(1->2)-alpha-D-Man-(1->2)-alpha-D-Man-(1->3)-[alpha-D-Man-(1->2)-alpha-D-Man-(1->3)-alpha-D-Man-(1->6)]-beta-D-Man-(1->4)-beta-D-GlcNAc-(1->4)-alpha-D-GlcNAc-diphospho-di-trans,poly-cis-dolichol + a di-trans,poly-cis-dolichyl beta-D-mannosyl phosphate = an alpha-D-Man-(1->2)-alpha-D-Man-(1->2)-alpha-D-Man-(1->3)-[alpha-D-Man-(1->2)-alpha-D-Man-(1->3)-[alpha-D-Man-(1->6)]-alpha-D-Man-(1->6)]-beta-D-Man-(1->4)-beta-D-GlcNAc-(1->4)-alpha-D-GlcNAc-diphospho-di-trans,poly-cis-dolichol + a di-trans,poly-cis-dolichyl phosphate + H+.

Genes annotated directly (1):
- ALG12 (ALG12 alpha-1,6-mannosyltransferase): enables, IEA

Identifier: GO:0052917
Synonyms: dolichyl-P-mannose:Man(7)GlcNAc(2)-PP-dolichyl mannosyltransferase activity; dolichyl-pyrophosphate Man7GlcNAc2 alpha-1,6-mannosyltransferase activity
Parent terms: is a alpha-1,6-mannosyltransferase activity; is a GlcNAc(2)-PP-Dol mannosyltransferase activity
